Angiotensin Maturation (GO:0002003)
Homo sapiens, Enrichr library GO Biological Process 2026

Set type: genes annotated to a Gene Ontology biological process
Resource: http://www.geneontology.org/

Genes (9):
- CTSZ (cathepsin Z)
- ACE2 (angiotensin converting enzyme 2)
- CTSG (cathepsin G)
- ACE (angiotensin I converting enzyme)
- REN (renin)
- ANPEP (alanyl aminopeptidase, membrane)
- CMA1 (chymase 1)
- ENPEP (glutamyl aminopeptidase)
- ATP6AP2 (ATPase H+ transporting accessory protein 2)
